Therapeutic Target Database, clinical trial target

Drugs by highest clinical status
Phase 1/2: OTX-015 (modulator)
Phase 1: ABBV-744 (inhibitor)
Patented: PMID26924192-Compound-106 (inhibitor); Pyrrolo-pyrrolone derivative 1 (inhibitor); PMID26924192-Compound-104 (inhibitor); PMID26924192-Compound-102 (inhibitor); PMID26924192-Compound-103 (inhibitor); PMID26924192-Compound-105 (inhibitor)
Investigative: ET bromodomain inhibitor (inhibitor); ME bromodomain inhibitor (inhibitor); BIC1 (inhibitor); PMID21851057C4d (inhibitor); GW841819X (inhibitor); PMID24000170C36 (inhibitor); PMID24000170C38 (inhibitor); I-BET151 (inhibitor); XD14 (inhibitor)

Function: Binds hyperacetylated chromatin and plays a role in the regulation of transcription, probably by chromatin remodeling. Regulates transcription of the CCND1 gene. Plays a role in nucleosome assembly. May play a role in spermatogenesis or folliculogenesis.
Class: Bromodomain
Synonyms: Really interesting new gene 3 protein; RING3; O27.1.1; KIAA9001
Gene: BRD2
Target: Bromodomain-containing protein 2 (BRD2)
